microRNA set: GO0005548 phospholipid transporter activity
Species: Mus musculus
Database: miEAA, miRWalk GO mature

microRNAs (12):
mmu-let-7b-5p, mmu-miR-17-5p, mmu-miR-19b-3p, mmu-miR-223-3p, mmu-miR-24-3p, mmu-miR-26a-5p, mmu-miR-301b-3p, mmu-miR-33-5p, mmu-miR-340-5p, mmu-miR-425-5p, mmu-miR-758-3p, mmu-miR-9-5p
